microRNA set: CAGGUGA
Species: Sus scrofa
Database: miEAA, miRBase Seed family mature

microRNAs (1):
ssc-miR-9838-5p
